SAGE1 (Homo sapiens): relations recorded in curated interaction databases

SAGE1 interacts with BRCA1 (IntAct/BioGRID) [PMID 29656893]; H2BC21 (BioGRID) [PMID 35271311]; PRKAG1 (BioGRID) [PMID 31900314]; SNRNP40 (BioGRID) [PMID 37689310]; TLE3 (BioGRID) [PMID 37689310]; TP53BP1 (IntAct/BioGRID) [PMID 29656893].